microRNA set: SPTB
Species: Homo sapiens
Database: miEAA, NPInter mature

microRNAs (4):
hsa-miR-1291, hsa-miR-1293, hsa-miR-331-3p, hsa-miR-760
